Organism: Candida parapsilosis CDC317
Source: Gene Ontology annotations
Aspect: biological process
Evidence codes: IEA electronic annotation

Genes annotated directly: acts upstream of or within, IEA (9):
CDC14, CPAR2_108640, CPAR2_206860, CSM3, EAF3, HHT2, HHT21, HST3, RVS167

Further genes annotated to more specific terms (88):
CPAR2_206120 POL2 SMC6 CPAR2_303960 CPAR2_803660 CPAR2_502510 APN2 ESA1 RNH35 CPAR2_404610 MRE11 OGG1 RFC2 CPAR2_700330 MMS21 CPAR2_101090 SMC5 CPAR2_106370 PIF1 CPAR2_808180 ADAEC CPAR2_501470 RAD51 SGS1 CPAR2_802060
RAD10 CPAR2_807480 CDC7 RFC4 REV3 RAD16 CPAR2_214110 TEL1 CPAR2_301080 CPAR2_800580 HYS2 POL30 FPG1 HTA2 RAD18 RFC1 MCM6 CPAR2_405610 CPAR2_213440 DDC1 MEC1 RAD59 CPAR2_807940 RAD1 RFC3
CPAR2_400330 POL3 CPAR2_102960 CPAR2_102310 RAD14 RAD53 CPAR2_205740 GCN1 CPAR2_102180 CPAR2_200750 CPAR2_101630 RAD23 NTG1 DLH1 CPAR2_406980 RFC5 CPAR2_204230 RAD32 MMS22 RAD52 BMH1 CPAR2_400080 ESC4 CDC45 POL1
CDC28 GCN2 CPAR2_603660 MPH1 RAD2 RAD50 CPAR2_800790 CPAR2_402350 LIG4 BDF1 APN1 RAD7 CPAR2_302400

GO term: DNA damage response
Any process that results in a change in state or activity of a cell (in terms of movement, secretion, enzyme production, gene expression, etc.) as a result of a stimulus indicating damage to its DNA from environmental insults or errors during metabolism.
Identifier: GO:0006974
Synonyms: cellular DNA damage response; cellular response to DNA damage stimulus; response to genotoxic stress
Parent terms: is a cellular response to stress
Child terms with annotated genes: DNA repair (74); DNA damage tolerance (6); signal transduction in response to DNA damage (14); DNA repair-dependent chromatin remodeling (2)
